Organism: Drosophila melanogaster
Source: Gene Ontology annotations
Aspect: molecular function
Evidence codes: IPI physical interaction

Genes annotated directly (1):
- myo (myoglianin): enables, IPI with babo, wit PMID:16098524

GO term: activin receptor binding
Binding to an activin receptor.
Identifier: GO:0070697
Parent terms: is a transmembrane receptor protein serine/threonine kinase binding
